microRNA set: CAPN6
Species: Homo sapiens
Database: miEAA, miRTarBase mature

microRNAs (25):
hsa-miR-1255b-5p hsa-miR-1255a hsa-miR-449a hsa-miR-6802-5p hsa-miR-4768-5p hsa-miR-5685 hsa-miR-383-5p hsa-miR-6800-5p hsa-miR-6873-3p hsa-miR-6870-3p hsa-miR-4690-3p hsa-miR-4772-5p hsa-miR-5571-5p hsa-miR-5193 hsa-miR-3667-3p hsa-miR-6734-3p hsa-miR-660-3p hsa-miR-6744-5p hsa-miR-4452 hsa-miR-6833-3p hsa-miR-4667-3p hsa-miR-4290 hsa-miR-670-3p hsa-miR-4687-5p hsa-miR-6509-5p
